pm7D
Caenorhabditis elegans, WormBase anatomy annotations

Pharyngeal muscle cell

Identifier: WBbt:0004305
Parent terms: is a pm7

Genes expressed here (1):
- pnc-1 (nicotinamidase): WBPaper00045161
